# regulation of blood vessel endothelial cell migration

Organism: Homo sapiens
Source: miEAA, miRPathDB GO Biological process mature

microRNAs (59):
- hsa-miR-1-3p
- hsa-miR-101-3p
- hsa-miR-107
- hsa-miR-124-3p
- hsa-miR-125a-5p
- hsa-miR-126-3p
- hsa-miR-1277-3p
- hsa-miR-128-1-5p
- hsa-miR-128-2-5p
- hsa-miR-128-3p
- hsa-miR-130a-3p
- hsa-miR-132-3p
- hsa-miR-133b
- hsa-miR-138-1-3p
- hsa-miR-138-5p
- hsa-miR-140-5p
- hsa-miR-144-3p
- hsa-miR-145-5p
- hsa-miR-146a-5p
- hsa-miR-149-5p
- hsa-miR-152-3p
- hsa-miR-155-3p
- hsa-miR-155-5p
- hsa-miR-16-5p
- hsa-miR-181a-5p
- hsa-miR-181b-5p
- hsa-miR-185-5p
- hsa-miR-195-5p
- hsa-miR-199a-3p
- hsa-miR-199a-5p
- hsa-miR-200b-3p
- hsa-miR-200c-3p
- hsa-miR-203a-3p
- hsa-miR-204-5p
- hsa-miR-206
- hsa-miR-21-5p
- hsa-miR-218-5p
- hsa-miR-22-3p
- hsa-miR-221-3p
- hsa-miR-223-3p
- hsa-miR-26a-5p
- hsa-miR-27a-3p
- hsa-miR-27b-3p
- hsa-miR-296-5p
- hsa-miR-29b-3p
- hsa-miR-31-3p
- hsa-miR-31-5p
- hsa-miR-34a-5p
- hsa-miR-422a
- hsa-miR-424-5p
- hsa-miR-429
- hsa-miR-503-5p
- hsa-miR-518a-5p
- hsa-miR-574-3p
- hsa-miR-625-3p
- hsa-miR-6877-5p
- hsa-miR-892b
- hsa-miR-9-5p
- hsa-miR-92a-2-5p
